# interleukin-23-mediated signaling pathway

Organism: Homo sapiens
Source: Gene Ontology annotations
Aspect: biological process
Evidence codes: IDA direct assay; IEA electronic annotation; TAS traceable author statement

The series of molecular signals initiated by interleukin-23 binding to its receptor on the surface of a target cell, and ending with the regulation of a downstream cellular process, e.g. transcription.

Genes annotated directly (8):
- STAT3 (signal transducer and activator of transcription 3): involved in, IDA PMID:12023369
- JAK2 (Janus kinase 2): involved in, IDA PMID:12023369
- IL12RB1 (interleukin 12 receptor subunit beta 1): involved in, IDA PMID:29287995
- IL12B (interleukin 12B): involved in, IDA PMID:11114383
- IL23A (interleukin 23 subunit alpha): involved in, IDA PMID:11114383
- P4HB (prolyl 4-hydroxylase subunit beta): involved in, TAS
- IL23R (interleukin 23 receptor): involved in, IDA PMID:29287995
- TYK2 (tyrosine kinase 2): involved in, IDA PMID:7528775

Complexes and other annotated entities (2):
- Interleukin-23 complex: involved in, IDA PMID:11114383
- Interleukin-23 receptor-ligand complex: involved in, IEA

Identifier: GO:0038155
Synonyms: IL-23-mediated signaling pathway; interleukin-23-mediated signalling pathway
Parent terms: is a cytokine-mediated signaling pathway
